Relations of Homo sapiens SNORA61 in curated interaction databases, through Pathway Commons

SNORA61 interacts with HNRNPH1 (BioGRID) [PMID 26760575].